Organism: Mus musculus
Source: Gene Ontology annotations
Aspect: biological process
Evidence codes: IEA electronic annotation; ISO sequence orthology; ISS sequence or structural similarity

Genes annotated directly (3):
- Tspan15 (tetraspanin 15): involved in, ISS; IEA; ISO
- Tspan17 (tetraspanin 17): involved in, ISS; ISO
- Tspan5 (tetraspanin 5): involved in, ISS; IEA; ISO

Further genes annotated to more specific terms (23):
Adam8 Adam9 Adra2a Apoe App Gpld1 Ifng Il10 Il1b Lrig2 Nrdc Pacsin3 Ptpn3 Rgma Sh3d19 Snx33 Snx9 Timp1 Timp2 Timp3 Timp4 Tnf Tnfrsf1b

GO term: regulation of membrane protein ectodomain proteolysis
Any process that modulates the frequency, rate or extent of the proteolytic cleavage of transmembrane proteins and release of their ectodomain (extracellular domain).
Identifier: GO:0051043
Parent terms: is a regulation of proteolysis; is a regulation of protein catabolic process
Regulates: regulates membrane protein ectodomain proteolysis
Child terms with annotated genes: positive regulation of membrane protein ectodomain proteolysis (16); negative regulation of membrane protein ectodomain proteolysis (7)
